Organism: Homo sapiens
Source: DisGeNET, all sources
Class: Diagnostic Procedure

Score 0.1 to 0.3 (8):
ACTB, IGF1R, NFIA, SCN5A, SCN10A, LUZP1, NOS1AP, LINC02137

Disease: Electrocardiography
UMLS: C1623258
